Thyroid Hemiagenesis
Homo sapiens, Harmonizome dataset DisGeNET Gene-Disease Associations

Link: https://www.disgenet.org/browser/0/1/0/C4023190
Set type: disease
Association: gene-disease associations curated from genetic association studies
Measurement: genetic association by data aggregation from genome-wide association and other genetic association studies

Genes (8):
- NKX2-1 (NK2 homeobox 1)
- TG (thyroglobulin)
- PAX8 (paired box 8)
- ATN1 (atrophin 1)
- PSMD2 (proteasome 26S subunit ubiquitin receptor, non-ATPase 2)
- TPO (thyroid peroxidase)
- FOXE1 (forkhead box E1)
- TTF2 (transcription termination factor 2)
